GO term: axonal transport of mitochondrion
Species: Canis lupus familiaris
Database: Gene Ontology annotations
Description: The directed movement of mitochondria along microtubules in nerve cell axons.
Identifier: GO:0019896
Synonyms: axon transport of mitochondria
Parent terms: is a mitochondrion transport along microtubule; is a axonal transport
Child terms with annotated genes: anterograde axonal transport of mitochondrion (4); retrograde axonal transport of mitochondrion (1)
Aspect: biological process
Evidence codes: IBA biological aspect of ancestor; IEA electronic annotation

Genes annotated directly: involved in, IEA (5):
SYBU HIF1A HDAC6 HSBP1 NEFL

Genes annotated directly: involved in, IBA (5):
- ARMC10 (armadillo repeat containing 10)
- ARMCX1 (armadillo repeat containing X-linked 1)
- ARMCX2 (armadillo repeat containing X-linked 2)
- ARMCX3 (armadillo repeat containing X-linked 3)
- ARMCX6 (armadillo repeat containing X-linked 6)

Further genes annotated to more specific terms (5):
TRAK1, KIF5B, TRAK2, ACTR10, HAP1
